Organism: Danio rerio
Source: Alliance of Genome Resources curated wild-type expression
Aspect: zebrafish anatomy

Genes expressed here (18):
- apoa1b (apolipoprotein A1b): (Adult, mass spec) PMID:30840836
- cdh11 (cadherin 11, type 2, OB-cadherin (osteoblast)): (Larval:Protruding-mouth, immunohistochemistry) PMID:19582870
- cldna (claudin a): (Pharyngula:Prim-5, RNA in situ) PMID:25617438
- coch (coagulation factor C homolog, cochlin (Limulus polyphemus)): (Adult, mass spec) PMID:34244442
- dre-mir-96 (microRNA 96): (Larval:Day 5, RNA in situ) PMID:27450238
- foxj1a (forkhead box J1a): (Larval:Day 4, RNA in situ) PMID:18956329
- foxj1b (forkhead box J1b): (Pharyngula:Prim-5, RNA in situ) PMID:18956329
- otog (otogelin): (Adult, mass spec) PMID:30840836
- otogl (otogelin-like): (Adult, mass spec) PMID:30840836
- otomp: (Pharyngula:Prim-25, RNA in situ) PMID:39857604; (Adult, mass spec) PMID:30840836; 1 more
- otop1 (otopetrin 1): (Pharyngula:Prim-5, RNA in situ) PMID:32500975; (Larval:Day 4, RNA in situ) PMID:32500975
- serpini1 (serpin peptidase inhibitor, clade I (neuroserpin), member 1): (Adult, mass spec) PMID:18784957; (Adult, mass spec) PMID:30840836
- sfrp5 (secreted frizzled-related protein 5): (Larval:Day 6, RNA in situ) PMID:23638093; (Larval:Day 4, RNA in situ) PMID:23638093
- si:ch211-80h18.1 (si:ch211-80h18.1): (Adult, mass spec) PMID:30840836
- sparc (secreted protein, acidic, cysteine-rich (osteonectin)): (Adult, mass spec) PMID:18784957; (Adult, immunohistochemistry) PMID:18784957; 1 more
- stm (starmaker): (Pharyngula:Prim-5, immunohistochemistry) PMID:14551434; (Hatching:Long-pec, RNA in situ) PMID:39857604; 3 more
- tecta (tectorin alpha): (Adult, mass spec) PMID:30840836
- vcana (versican a): (Larval:Protruding-mouth, RNA in situ) PMID:19158954; (Hatching:Long-pec, RNA in situ) PMID:18407257

Further genes annotated to more specific terms (13):
si:ch73-368j24.7, cetp, h2ax, zgc:194210, eef1a1a, cnmd, col2a1a, ucmaa, eno1a, phex, hsp90aa1.2, serpina1, gpc1a

Structure: otolith
Portion of organism substance composed of calcium carbonate located in the otolith organ and positioned over a sensory macula; two form in each vesicle during the late segmentation period. (Also see Anatomical Atlas entry for otolith by T. Whitfield.)
Identifier: ZFA:0001617
Synonyms: statolith
Parent terms: is a anatomical entity; is a portion of organism substance; part of otic vesicle; part of otolith organ
Child terms with annotated genes: asteriscus (8); lapillus (7); sagitta (1)
